Nasal allergies
Homo sapiens, DisGeNET, all sources

UMLS: C0847614
Class: Disease or Syndrome

Score below 0.1, mostly text-mined (11):
IL5, HDC, HNMT, ICAM1, IFNG, IL10, CCL5, TAC1, TNF, ADAM33, MIR146A
